Gene set: HIST1H1E human tf ARCHS4 coexpression
Species: Homo sapiens
Database: Enrichr library ARCHS4 TFs Coexp
Set type: genes whose expression correlates most with the named gene across public RNA-seq samples
Resource: http://amp.pharm.mssm.edu/archs4

Genes (299):
ABCB10, AC002310.17, AC005943.2, AC009065.1, AC090602.2, AC111155.1, AC136616.2, AHCTF1, AK2, AK4P1, ALDH18A1, ALYREF, AMBRA1, ANAPC1, ANGPTL6, AREG, ASCC3, ATAD3A, ATP11B, ATP8B4, BIRC6, BLTP2, C1QBP, C20orf204, CAD,
CANX, CCDC134, CCNA2, CCNF, CD70, CD79A, CDC25A, CDC27, CDC42P6, CDCA4, CDK12, CDK6, CEP192, CHD1, CHD8, CLPB, CNOT1, CORO7-PAM16, CPOX, CR2, CTD-2116N17.1, CTDP1, DDB1, DHFRP1, DHX37,
DHX9, DMXL1, DNM1P47, DOCK2, DYRK1A, EBI3, EEF1A1P5, EEF2, EIF1P3, EIF2S3B, EIF3B, EIF4B, EIF4HP1, ESYT2, EXO1, F8A2, FCER2, GAL3ST2, GCN1, GLRX5, GNA15, GNL3L, GOLGA2, GPR15, GTF3C1,
H1-10, H1-2, H1-3, H1-5, H2AC11, H2AC12, H2AC14, H2AC15, H2AC16, H2AC17, H2AC18, H2AC19, H2AC20, H2AC21, H2AC25, H2AC4, H2AC6, H2AC7, H2AC8, H2AX, H2BC10, H2BC11, H2BC12, H2BC12L, H2BC13,
H2BC14, H2BC15, H2BC17, H2BC18, H2BC20P, H2BC21, H2BC26, H2BC27P, H2BC3, H2BC4, H2BC5, H2BC6, H2BC7, H2BC8, H2BC9, H2BP1, H2BP2, H3C1, H3C10, H3C11, H3C12, H3C13, H3C14, H3C15, H3C2,
H3C3, H3C4, H3C6, H3C7, H3C8, H3P4, H4C1, H4C11, H4C13, H4C14, H4C16, H4C2, H4C4, H4C5, H4C6, H4C8, H4C9, HASPIN, HCG4P5, HEATR1, HERC1, HLA-DQB1, HLA-H, HMX3, HNRNPL,
HNRNPU, HTT, HUWE1, IARS1, ICE1, IGHV4-61, IGKV1D-12, IGKV1D-39, IGLV6-57, INCENP, ITGA4, KDM1A, KDM5C, KIF11, KIFC1, KLHL15, KMT5AP1, KNTC1, LIG1, LMNB1, LMNB2, LRBA, LRPPRC, LRRC37A15P, LY75-CD302,
MCM2, MCM4, MCM5, MCM7, MED13, MED13L, MEF2B, MGA, MKI67, MTA2, MTOR, MTRNR2L1, MTRNR2L10, MTRNR2L6, MTRNR2L8, MYBBP1A, MYO1G, NCAPD2, NOC2L, NOP14, NPM3, NRSN1, NSD1, NUFIP2, NUP133,
NUP153, NUP155, NUP205, NUP210, OPA1, ORC1, PCNA, PDCD11, PDS5A, PES1, PFAS, PGAM5, PHB2, PI4K2B, PIK3R6, PLCG2, PLLP, POLA1, POLD1, POLE, POLQ, POMK, PPAN, PPAN-P2RY11, PPEF2,
PRKDC, PRMT1, PRPF8, PWP2, RANBP1, RANBP2, RBM15, RELL1, RIF1, RIMBP3C, RLIM, RNF169, RNF40, RP1-34B20.21, RP11-140L24.4, RP11-294C11.2, RP11-330H6.5, RP11-490H24.5, RP11-514O12.4, RP11-887P2.3, RPL12, RPN1, RPS17, RREB1, RRM2,
RRP1B, RTTN, SACK1A, SDE2, SEMA7A, SENP3, SF3B3, SMARCD2, SND1, SNRPB, SP3, SPAG5, SPC24, SPN, SPTA1, SRSF1, ST13P19, TASOR2, TCF20, TFRC, THOP1, TMC5, TMEM102, TMPO, TMPPE,
TNFRSF13B, TNFRSF8, TNFSF9, TOPBP1, TRA2B, TRBVB, TYRO3P, U91328.2, UBE2MP1, UBE2S, UBR4, UBR5, UGGT1, URB1, URB2, USP24, WAPL, WDR74, WDR76, WNT10A, XXBAC-BPG246D15.9, ZBED6, ZNF354B, ZNF460
